Transcription factor: PRDM15 (PR/SET domain 15)
Species: Homo sapiens
Database: ChEA3 tissue library, circulatory
Content: genes co-expressed with the factor in samples of this tissue

Co-expressed genes (300):
TRIM73, MYCBPAP, FRRS1L, KIF6, SFI1, TCF23, SLC24A4, SPIB, ZNF556, HINFP, PCBD2, SLC27A5, ZNF382, C5AR2, C3orf62, TMEM266, MCF2L2, ADGRF1, ZNF273, HCAR1, MORN1, CAPS, FAM227A, CTCFL, KCNA7,
MRPS17P1, GVQW1, MAPT, SLC14A2, ZNF611, RP11-111M22.2, SH2D3A, FZD3, FBXO27, NPFFR1, SAG, YWHAQP5, CCDC40, WDR31, SPN, TMC4, RPL32P3, SMYD4, RP11-1016B18.1, DUSP28, RREB1, PRDM7, ACSF3, BDH1, TMEM213,
CCDC38, NANOG, FAM221A, SPRYD4, CCDC162P, CLN8, SPIRE2, AC010287.1, FCAR, ZNF665, ZNF169, OPRD1, ZKSCAN3, RSKR, TFAP4, CROCCP3, SLC71A3P, CHRNA7, C15orf40, ADCY2, SLC4A5, RP11-586D19.1, KIR3DX1, ZNF383, TSPAN10,
CTC-281F24.3, CFAP74, WDR93, KIF21B, BSPRY, RP11-231P20.2, RP11-307A17.2, SLC35E3, MLANA, SFXN5, GPLD1, GREB1, ZNF101, METTL21A, PRSS27, SLC4A8, LRRC74B, CFP, CYP4F8, SFXN2, TTYH1, ATAD5, CCDC88B, GIPR, CATSPER2,
SUZ12P1, TMEM236, PLEKHD1, ZNF554, RILPL2, RHD, LILRA2, ZNF891, TPCN2, C16orf54, CDC20B, ZNF208, TSLIG3C, AP003068.18, ZNF774, SEC14L5, CA5A, SRGAP3, PRAM1, CFAP97D1, CLCN2, FBXO48, FOXL2NB, MAPKAPK5, EXOSC6,
ZNF385D, SCN3B, RP11-153I24.5, SACK1F, AP4S1, PGBD4, RNF157, ANKS4B, TOGARAM2, MIR9-1HG, PROM2, EPHA1, CDH7, IYD, ZNF250, MDS2, CROCCP2, CYP1A2, DISP2, NUGGC, UPB1, TYRO3, RP11-346I3.2, ANXA13, ATP6V0A2,
KLHL33, ZNF493, LAX1, INPP5B, LAT, ZC3H12D, FNIP1, TUBGCP4, MAP3K13, DMAC2L, ZNF875, ZNF835, RP11-58E21.1, ZNF200, ZNF674, ZNF969P, SYCP3, AC016712.1, AL365202.1, SEC14L6, SCIN, ZNF345, NRDE2, ARIH1, WHAMMP3,
VENTX, GPR83, SSTR2, PDE12, PLA2G2D, MDM4, PCDHGA8, HYKK, PIAS2, B3GALT5, HAMP, TRMT10B, CHST12, LIN28A, TMPRSS11B, TYW5, RP11-10O17.1, STAG3L5P, ELAPOR1, CYP27C1, CYP3A5, WDR97, KIAA1958, ZNF765, VWA5B1,
ZNF566, PATL2, MEIOC, ESR2, ZBP1, EML6, CYB5R5, CATSPERG, MAS1, CSMD3, PROSER3, RP11-252A24.2, FBXO24, RP11-347C12.1, RP4-701O16.5, WDR90, CA14, PLA2G4D, A1BG, SLC1A6, MCTP2, AC156455.2, F2RL3, RPS6KA5, INAVA,
PLEKHM1P1, RP11-454F8.2, DENND2C, ZNF7, ING1, UGT1A1, C12orf60, BNIP3P28, ZNF321P, CFAP92, PDE6A, HERC2P5, CASP8, NT5DC3, ZCCHC8, RP11-551L14.4, ADGRD2, HERC2P8, SLC38A9, UVSSA, SDK2, ZNF713, ST3GAL6, CEACAM1, RP11-762H8.2,
EFCAB10, TMEM33, ZNF8, CCDC57, STAG3L3, USP3, CORO2A, GNRHR2, DNHD1, PRRG4, GABPB2, GLB1L3, CACNA1A, SCAND2P, RRN3P3, PIGH, C2orf81, ASPA, RIC3, GRK4, WFDC1, GTF2IP12, PTBP2, ZNF527, ZSCAN22,
BACH2, SVOP, ZNF766, TNRC6B, CTD-2311M21.2, RASEF, C2CD3, SLC22A20P, BANP, GTF2IRD2, TRMT9B, RP11-515E23.1, SCIMP, HYCC2, RP5-1198O20.5, UBE3D, NPIPB4, HSD17B2, PCDHA9, P2RX7, RGR, IPO5P1, SCLY, RIMS2, ZNF490
